Organism: Xenopus tropicalis
Source: Alliance of Genome Resources disease annotations
Evidence codes: IEA electronic annotation

Associated genes (2):
- timm8a (translocase of inner mitochondrial membrane 8A): implicated via orthology, IEA based on TIM8 (Sce), TIMM8A (Hsa), Timm8a1 (Mmu), ddp-1 (Cel)
- timm8b (translocase of inner mitochondrial membrane 8 homolog B): implicated via orthology, IEA based on TIM8 (Sce), ddp-1 (Cel)

Disease: deafness-dystonia-optic neuronopathy syndrome
A mitochondrial metabolism disease that is characterized by hearing loss that begins early in life, problems with movement, impaired vision, and behavior problems, and has material basis in mutations in the TIMM8A gene resulting in abnormal protein transport within the mitochondria.
Identifier: DOID:0050757
Synonyms: DDP; DDS; deafness (DFN-1) dystonia, mental deficiency and blindness; deafness-dystonia-optic atrophy syndrome; deafness dystonia syndrome; Jensen syndrome
Parent terms: is a cortical deafness; is a intellectual disability; is a dementia; is a syndrome; is a dystonia; is a optic atrophy; is a mitochondrial metabolism disease; is a Deaf-Blind Disorders
